Relations of Homo sapiens S1PR4 in curated interaction databases, through Pathway Commons

S1PR4 interacts with AAR2 (BioGRID) [PMID 33961781]; ABCC2 (BioGRID) [PMID 33961781]; ABCC4 (BioGRID) [PMID 33961781]; ACP2 (BioGRID) [PMID 33961781]; ADGRE5 (BioGRID) [PMID 33961781]; AGPAT3 (BioGRID) [PMID 33961781]; ANO6 (BioGRID) [PMID 33961781]; ARL6IP5 (BioGRID) [PMID 33961781]; ATP12A (BioGRID) [PMID 33961781]; ATP13A3 (BioGRID) [PMID 33961781]; ATP1A3 (BioGRID) [PMID 33961781]; ATP2A3 (BioGRID) [PMID 33961781]; ATP2B1 (BioGRID) [PMID 33961781]; ATP2B2 (BioGRID) [PMID 33961781]; ATP2B4 (BioGRID) [PMID 33961781]; ATP2C1 (BioGRID) [PMID 33961781]; ATXN10 (BioGRID) [PMID 33961781]; AUP1 (BioGRID) [PMID 33961781]; B3GAT3 (BioGRID) [PMID 33961781]; C19orf25 (BioGRID) [PMID 33961781]; CAV2 (BioGRID) [PMID 33961781]; CDS2 (BioGRID) [PMID 33961781]; CELSR2 (BioGRID) [PMID 33961781]; CERS2 (BioGRID) [PMID 33961781]; CERS6 (BioGRID) [PMID 33961781].
S1PR4 interacts with CLN6 (BioGRID) [PMID 33961781]; CMTM6 (BioGRID) [PMID 33961781]; CNNM4 (BioGRID) [PMID 33961781]; CNTNAP1 (BioGRID) [PMID 33961781]; CYBA (BioGRID) [PMID 33961781]; DAGLB (BioGRID) [PMID 33961781]; DERL2 (BioGRID) [PMID 33961781]; ECSIT (BioGRID) [PMID 33961781]; EIF2B5 (BioGRID) [PMID 33961781]; EMC2 (BioGRID) [PMID 33961781]; EMC8 (BioGRID) [PMID 33961781]; ERGIC2 (BioGRID) [PMID 33961781]; ERGIC3 (BioGRID) [PMID 33961781]; ERMP1 (BioGRID) [PMID 33961781]; FAM241B (BioGRID) [PMID 33961781]; FANCD2 (BioGRID) [PMID 33961781]; FIRRM (BioGRID) [PMID 33961781]; FLVCR1 (BioGRID) [PMID 33961781]; FRMD5 (BioGRID) [PMID 33961781]; FUT8 (BioGRID) [PMID 33961781]; GEMIN4 (IntAct/BioGRID) [PMID 32296183]; GHITM (BioGRID) [PMID 33961781]; GNA12 (BioGRID/HPRD) [PMID 12761884]; GNA13 (HPRD) [PMID 12767884]; GNAI1 (HPRD) [PMID 12761884].
S1PR4 interacts with GNPTAB (BioGRID) [PMID 33961781]; GOLGA5 (BioGRID) [PMID 33961781]; GPR107 (BioGRID) [PMID 33961781]; GPR180 (BioGRID) [PMID 33961781]; INTS2 (BioGRID) [PMID 33961781]; INTS3 (BioGRID) [PMID 33961781]; IPO11 (BioGRID) [PMID 33961781]; IPO8 (BioGRID) [PMID 33961781]; IPO9 (BioGRID) [PMID 33961781]; ITPRIPL1 (BioGRID) [PMID 33961781]; KDELR1 (BioGRID) [PMID 33961781]; KDELR3 (BioGRID) [PMID 33961781]; KIAA2013 (BioGRID) [PMID 33961781]; LBR (BioGRID) [PMID 33961781]; LEMD3 (BioGRID) [PMID 33961781]; LMBR1 (BioGRID) [PMID 33961781]; LNPEP (BioGRID) [PMID 33961781]; MAOB (BioGRID) [PMID 33961781]; MBOAT7 (BioGRID) [PMID 33961781]; METTL9 (BioGRID) [PMID 33961781]; MICA (BioGRID) [PMID 33961781]; MMS19 (BioGRID) [PMID 33961781]; MON2 (BioGRID) [PMID 33961781]; MPDU1 (BioGRID) [PMID 33961781]; MRS2 (BioGRID) [PMID 33961781].
S1PR4 interacts with MSMO1 (BioGRID) [PMID 33961781]; NDUFAF1 (BioGRID) [PMID 33961781]; NDUFAF4 (BioGRID) [PMID 33961781]; NOM1 (BioGRID) [PMID 33961781]; NOP9 (BioGRID) [PMID 33961781]; NPC1 (BioGRID) [PMID 33961781]; NUP205 (BioGRID) [PMID 33961781]; OSBPL8 (BioGRID) [PMID 33961781]; PI4KA (BioGRID) [PMID 33961781]; PITPNA (IntAct/BioGRID) [PMID 28514442]; PPP6R1 (BioGRID) [PMID 33961781]; PREB (BioGRID) [PMID 33961781]; PSEN1 (BioGRID) [PMID 33961781]; PTDSS2 (BioGRID) [PMID 33961781]; RAB13 (BioGRID) [PMID 33961781]; RINT1 (BioGRID) [PMID 33961781]; RMND1 (BioGRID) [PMID 33961781]; RNF185 (BioGRID) [PMID 33961781]; SAAL1 (BioGRID) [PMID 33961781]; SAMM50 (BioGRID) [PMID 33961781]; SGPP1 (BioGRID) [PMID 33961781]; SIGMAR1 (BioGRID) [PMID 33961781]; SIVA1 (BioGRID) [PMID 19293149]; SLC1A1 (BioGRID) [PMID 33961781]; SLC29A1 (BioGRID) [PMID 33961781].
S1PR4 interacts with SLC30A5 (BioGRID) [PMID 33961781]; SLC30A7 (BioGRID) [PMID 33961781]; SLC39A10 (BioGRID) [PMID 33961781]; SLC39A4 (BioGRID) [PMID 33961781]; SLC39A6 (BioGRID) [PMID 33961781]; SLC4A2 (BioGRID) [PMID 33961781]; SYNJ2BP (BioGRID) [PMID 33961781]; TBC1D15 (BioGRID) [PMID 33961781]; TBC1D24 (IntAct/BioGRID) [PMID 28514442, 33961781]; TBC1D9B (BioGRID) [PMID 33961781]; THADA (BioGRID) [PMID 33961781]; THEM6 (BioGRID) [PMID 33961781]; TM9SF1 (BioGRID) [PMID 33961781]; TM9SF2 (BioGRID) [PMID 33961781]; TM9SF3 (BioGRID) [PMID 33961781]; TM9SF4 (BioGRID) [PMID 33961781]; TMCO1 (BioGRID) [PMID 33961781]; TMED1 (BioGRID) [PMID 33961781]; TMEM160 (BioGRID) [PMID 33961781]; TMEM161A (BioGRID) [PMID 33961781]; TMEM259 (BioGRID) [PMID 33961781]; TMEM87A (BioGRID) [PMID 33961781]; TNPO3 (BioGRID) [PMID 33961781]; TOMM22 (BioGRID) [PMID 33961781]; TSG101 (BioGRID) [PMID 33961781].
S1PR4 interacts with TSPAN15 (BioGRID) [PMID 33961781]; TTC27 (BioGRID) [PMID 33961781]; TTYH3 (BioGRID) [PMID 33961781]; TUBGCP3 (BioGRID) [PMID 33961781]; UBE2J1 (BioGRID) [PMID 33961781]; XPOT (BioGRID) [PMID 33961781]; YIF1B (BioGRID) [PMID 33961781]; YIPF3 (BioGRID) [PMID 33961781]; YIPF5 (BioGRID) [PMID 33961781]; ZDHHC13 (BioGRID) [PMID 33961781]; ZW10 (BioGRID) [PMID 33961781].
S1PR4 is in a complex with SIVA1 (CORUM) [PMID 19293149].